# hsa-miR-196b-5p

Organism: Homo sapiens
Source: Harmonizome dataset MiRTarBase microRNA Targets
Set type: microRNA
Association: target gene-microRNA associations from low-throughput or high-throughput microRNA targeting studies
Measurement: association by data aggregation

Genes (49):
MEPCE CDK5R1 BEST3 SLC23A2 HSD17B10 KMT2D CKB MT-CO3 GPS1 TLE3 HERC2 HOXC8 CHD2 ATF4 REEP5 PRKACA AJUBA TXLNA BCAR3 CACNB3 MRPS26 RACK1 MRPS35 TXNDC5 BUB1
LHX2 MSH6 PDE12 PALD1 TRA2A PAXBP1 RTF1 TUBB ALDOA SNX9 MAT2A CD8A IARS1 HOXB8 SLC6A15 MT-ND5 RRP1B MT-ATP6 MFHAS1 MAPRE1 HTR1D NSD3 LAMB2 BCL2

Link: http://mirtarbase.mbc.nctu.edu.tw/php/detail.php?mirtid=MIRT001042
